Set: TAL2
Species: Homo sapiens
Database: Harmonizome dataset Pathway Commons Protein-Protein Interactions
Description: T-cell acute lymphocytic leukemia 2. This intronless gene encodes a helix-loop-helix protein. Translocations between this gene on chromosome 9 and the T-cell receptor beta-chain locus on chromosome 7 have been associated with activation of the T-cell acute lymphocytic leukemia 2 gene and T-cell acute lymphoblastic leukemia. [provided by RefSeq, Mar 2009] (NCBI Entrez Gene Database, 6887)
Link: http://www.ncbi.nlm.nih.gov/gene/6887
Set type: interacting protein
Association: protein-protein associations from low-throughput or high-throughput protein-protein interaction data
Measurement: association by data aggregation

Genes (9):
CBFA2T2, LMO1, LMO2, MAPK3, PCBD2, RUNX1T1, TCF12, TCF3, TCF4
